Neuroma
Homo sapiens, Harmonizome dataset DisGeNET Gene-Disease Associations

A nervous system benign neoplasm that is characterized as a nerve tissue tumor. (Human Disease Ontology, DOID_2001)

Link: https://www.disgenet.org/browser/0/1/0/C0027858
Set type: disease
Association: gene-disease associations curated from genetic association studies
Measurement: genetic association by data aggregation from genome-wide association and other genetic association studies

Genes (15):
PIK3CA, SIGMAR1, NKX2-1, KRIT1, ANK3, NRP1, GAP43, PDCD10, IL13, GDNF, ADIPOQ, SEMA3A, SEMA3F, CCM2, LEP
